# 5-Hydroxyindole

Organism: Homo sapiens
Source: DSigDB
Evidence: PubChem bioassay activity

Targets (4):
- DRD1 (dopamine receptor D1)
- GAA (alpha glucosidase): Potency 14.1254 uM
- GMNN (geminin DNA replication inhibitor): Potency 8.1995 uM
- MAPT (microtubule associated protein tau)
